# resistance to chemicals: decreased (dequalinium)

Organism: Saccharomyces cerevisiae S288C
Source: Saccharomyces Genome Database phenotype annotations

Genes whose perturbation gives this phenotype (161):
- MSY1: null, homozygous diploid, systematic mutation set PMID:24360837
- MRPL32: null, homozygous diploid, systematic mutation set PMID:24360837
- DPB3: null, heterozygous diploid, systematic mutation set PMID:24360837
- YKL083W: null, heterozygous diploid, systematic mutation set PMID:24360837
- YLR279W: null, heterozygous diploid, systematic mutation set PMID:24360837
- VBA2: null, heterozygous diploid, systematic mutation set PMID:24360837
- MSD1: null, homozygous diploid, systematic mutation set PMID:24360837
- EST2: null, heterozygous diploid, systematic mutation set PMID:24360837
- MRPL16: null, homozygous diploid, systematic mutation set PMID:24360837
- PHO87: null, heterozygous diploid, systematic mutation set PMID:24360837
- MEF1: null, homozygous diploid, systematic mutation set PMID:24360837
- YCL001W-A: null, heterozygous diploid, systematic mutation set PMID:24360837
- YIL060W: null, homozygous diploid, systematic mutation set PMID:24360837
- MSE1: null, homozygous diploid, systematic mutation set PMID:24360837
- PUN1: null, heterozygous diploid, systematic mutation set PMID:24360837
- WSC3 (Wsc3p): null, heterozygous diploid, systematic mutation set PMID:24360837
- RSM7 (mitochondrial 37S ribosomal protein uS7m RSM7): null, homozygous diploid, systematic mutation set PMID:24360837
- YBR284W: null, heterozygous diploid, systematic mutation set PMID:24360837
- MRPL35: null, homozygous diploid, systematic mutation set PMID:24360837
- MAL33: null, heterozygous diploid, systematic mutation set PMID:24360837
- NPP1: null, heterozygous diploid, systematic mutation set PMID:24360837
- YCR049C: null, heterozygous diploid, systematic mutation set PMID:24360837
- YLR294C: null, heterozygous diploid, systematic mutation set PMID:24360837
- MSF1: null, homozygous diploid, systematic mutation set PMID:24360837
- MRPS5: null, homozygous diploid, systematic mutation set PMID:24360837
- MRP17: null, homozygous diploid, systematic mutation set PMID:24360837
- MRPL31: null, homozygous diploid, systematic mutation set PMID:24360837
- TIF4631: null, heterozygous diploid, systematic mutation set PMID:24360837
- GGC1: null, homozygous diploid, systematic mutation set PMID:24360837
- SGE1: null, heterozygous diploid, systematic mutation set PMID:24360837
- MRPL15: null, homozygous diploid, systematic mutation set PMID:24360837
- YPR197C: null, heterozygous diploid, systematic mutation set PMID:24360837
- APE3: null, heterozygous diploid, systematic mutation set PMID:24360837
- MRPS17: null, homozygous diploid, systematic mutation set PMID:24360837
- HAB1 (Hab1p): null, heterozygous diploid, systematic mutation set PMID:24360837
- YLR282C: null, heterozygous diploid, systematic mutation set PMID:24360837
- MTM1: null, heterozygous diploid, systematic mutation set PMID:24360837
- RSM18: null, homozygous diploid, systematic mutation set PMID:24360837
- YPL062W: null, homozygous diploid, systematic mutation set PMID:24360837
- HTL1: null, heterozygous diploid, systematic mutation set PMID:24360837
- YIH1: null, heterozygous diploid, systematic mutation set PMID:24360837
- SHE9: null, homozygous diploid, systematic mutation set PMID:24360837
- MRPL37: null, homozygous diploid, systematic mutation set PMID:24360837
- RIM1: null, homozygous diploid, systematic mutation set PMID:24360837
- YGR219W: null, homozygous diploid, systematic mutation set PMID:24360837
- ACL1 (ribosomal protein chaperone ACL1): null, heterozygous diploid, systematic mutation set PMID:24360837
- RSM19: null, homozygous diploid, systematic mutation set PMID:24360837
- EFM2: null, heterozygous diploid, systematic mutation set PMID:24360837
- MRPL13: null, homozygous diploid, systematic mutation set PMID:24360837
- YLR311C: null, heterozygous diploid, systematic mutation set PMID:24360837
- RPT2: null, heterozygous diploid, systematic mutation set PMID:24360837
- SOL2: null, heterozygous diploid, systematic mutation set PMID:24360837
- NUP133: null, heterozygous diploid, systematic mutation set PMID:24360837
- SSH1: null, heterozygous diploid, systematic mutation set PMID:24360837
- MRPL17: null, homozygous diploid, systematic mutation set PMID:24360837
- SUV3: null, homozygous diploid, systematic mutation set PMID:24360837
- YCR043C: null, heterozygous diploid, systematic mutation set PMID:24360837
- SOD2: null, homozygous diploid, systematic mutation set PMID:24360837
- MRPL28: null, homozygous diploid, systematic mutation set PMID:24360837
- IRC19: null, homozygous diploid, systematic mutation set PMID:24360837
- YDR114C: null, homozygous diploid, systematic mutation set PMID:24360837
- GLO3: null, homozygous diploid, systematic mutation set PMID:24360837
- MRPL20: null, homozygous diploid, systematic mutation set PMID:24360837
- MRPL6: null, homozygous diploid, systematic mutation set PMID:24360837
- CDC73: null, heterozygous diploid, systematic mutation set PMID:24360837
- PET123: null, homozygous diploid, systematic mutation set PMID:24360837
- YCR050C: null, heterozygous diploid, systematic mutation set PMID:24360837
- MTF1 (RNA polymerase specificity factor): null, homozygous diploid, systematic mutation set PMID:24360837
- CYC8: null, heterozygous diploid, systematic mutation set PMID:24360837
- RRG8: null, homozygous diploid, systematic mutation set PMID:24360837
- GIN4 (protein kinase GIN4): null, homozygous diploid, systematic mutation set PMID:24360837
- MSW1: null, homozygous diploid, systematic mutation set PMID:24360837
- SKA1: null, heterozygous diploid, systematic mutation set PMID:24360837
- IMG2: null, homozygous diploid, systematic mutation set PMID:24360837
- YHR020W: null, heterozygous diploid, systematic mutation set PMID:24360837
- MRPL40: null, homozygous diploid, systematic mutation set PMID:24360837
- RSO55: null, heterozygous diploid, systematic mutation set PMID:24360837
- PPA2: null, homozygous diploid, systematic mutation set PMID:24360837
- SLM5: null, homozygous diploid, systematic mutation set PMID:24360837
- HCM1: null, heterozygous diploid, systematic mutation set PMID:24360837
- ACS2: null, heterozygous diploid, systematic mutation set PMID:24360837
- UBC12: null, heterozygous diploid, systematic mutation set PMID:24360837
- MRM1: null, homozygous diploid, systematic mutation set PMID:24360837
- BUD6 (formin-mediated actin nucleation enhancer): null, heterozygous diploid, systematic mutation set PMID:24360837
- RIM2: null, heterozygous diploid, systematic mutation set PMID:24360837
- MRPS28: null, homozygous diploid, systematic mutation set PMID:24360837
- AFG3: null, homozygous diploid, systematic mutation set PMID:24360837
- RSC6: null, heterozygous diploid, systematic mutation set PMID:24360837
- GPB2 (Gpb2p): null, heterozygous diploid, systematic mutation set PMID:24360837
- MRPL4: null, homozygous diploid, systematic mutation set PMID:24360837
- BUD31: null, heterozygous diploid, systematic mutation set PMID:24360837
- PDE2: null, heterozygous diploid, systematic mutation set PMID:24360837
- MSH2: null, heterozygous diploid, systematic mutation set PMID:24360837
- MRPL22 (mitochondrial 54S ribosomal protein uL22m MRPL22): null, homozygous diploid, systematic mutation set PMID:24360837
- MRPL11: null, homozygous diploid, systematic mutation set PMID:24360837
- RPT6: null, heterozygous diploid, systematic mutation set PMID:24360837
- MRPL9 (mitochondrial 54S ribosomal protein uL3m MRPL9): null, homozygous diploid, systematic mutation set PMID:24360837
- MRPL10: null, homozygous diploid, systematic mutation set PMID:24360837
- NAM2: null, homozygous diploid, systematic mutation set PMID:24360837
- CDA2: null, heterozygous diploid, systematic mutation set PMID:24360837
- MRPS12: null, homozygous diploid, systematic mutation set PMID:24360837
- MRP51: null, homozygous diploid, systematic mutation set PMID:24360837
- COQ11: null, heterozygous diploid, systematic mutation set PMID:24360837
- EXG1: null, heterozygous diploid, systematic mutation set PMID:24360837
- DIA4: null, homozygous diploid, systematic mutation set PMID:24360837
- RRT12: null, heterozygous diploid, systematic mutation set PMID:24360837
- CYT1: null, homozygous diploid, systematic mutation set PMID:24360837
- RHB1: null, heterozygous diploid, systematic mutation set PMID:24360837
- GEP3: null, homozygous diploid, systematic mutation set PMID:24360837
- MRH4: null, homozygous diploid, systematic mutation set PMID:24360837
- COX17: null, heterozygous diploid, systematic mutation set PMID:24360837
- MRP20: null, homozygous diploid, systematic mutation set PMID:24360837
- ATP5: null, homozygous diploid, systematic mutation set PMID:24360837
- PAF1: null, heterozygous diploid, systematic mutation set PMID:24360837
- RCI37: null, heterozygous diploid, systematic mutation set PMID:24360837
- YCR025C: null, heterozygous diploid, systematic mutation set PMID:24360837
- HER2: null, homozygous diploid, systematic mutation set PMID:24360837
- MRX14: null, homozygous diploid, systematic mutation set PMID:24360837
- RPS14A: null, heterozygous diploid, systematic mutation set PMID:24360837
- MRP1: null, homozygous diploid, systematic mutation set PMID:24360837
- YCR087C-A: null, heterozygous diploid, systematic mutation set PMID:24360837
- GEP5: null, homozygous diploid, systematic mutation set PMID:24360837
- MEC3: null, heterozygous diploid, systematic mutation set PMID:24360837
- HMI1: null, homozygous diploid, systematic mutation set PMID:24360837
- MRPL49 (mitochondrial 54S ribosomal protein bL21m MRPL49): null, homozygous diploid, systematic mutation set PMID:24360837
- LIN1: null, heterozygous diploid, systematic mutation set PMID:24360837
- MRPL51: null, homozygous diploid, systematic mutation set PMID:24360837
- GID11: null, homozygous diploid, systematic mutation set PMID:24360837
- RSM27: null, homozygous diploid, systematic mutation set PMID:24360837
- YPR099C: null, homozygous diploid, systematic mutation set PMID:24360837
- YBR292C: null, heterozygous diploid, systematic mutation set PMID:24360837
- AIM10: null, homozygous diploid, systematic mutation set PMID:24360837
- GDT1: null, heterozygous diploid, systematic mutation set PMID:24360837
- ALD6: null, homozygous diploid, systematic mutation set PMID:24360837
- MRF1: null, homozygous diploid, systematic mutation set PMID:24360837
- RML2: null, homozygous diploid, systematic mutation set PMID:24360837
- MBP1: null, homozygous diploid, systematic mutation set PMID:24360837
- YLR287C: null, heterozygous diploid, systematic mutation set PMID:24360837
- SSQ1 (Hsp70 family ATPase SSQ1): null, homozygous diploid, systematic mutation set PMID:24360837
- YLR280C: null, heterozygous diploid, systematic mutation set PMID:24360837
- ECM38: null, heterozygous diploid, systematic mutation set PMID:24360837
- MRPS35: null, homozygous diploid, systematic mutation set PMID:24360837
- GTF1: null, homozygous diploid, systematic mutation set PMID:24360837
- SEC72: null, heterozygous diploid, systematic mutation set PMID:24360837
- ABF2: null, heterozygous diploid, systematic mutation set PMID:24360837
- FEN2 (Fen2p): null, heterozygous diploid, systematic mutation set PMID:24360837
- YBR300C: null, heterozygous diploid, systematic mutation set PMID:24360837
- YBR277C: null, heterozygous diploid, systematic mutation set PMID:24360837
- YOR200W: null, homozygous diploid, systematic mutation set PMID:24360837
- MSH1: null, homozygous diploid, systematic mutation set PMID:24360837
- ATG39: null, heterozygous diploid, systematic mutation set PMID:24360837
- EFM4: null, heterozygous diploid, systematic mutation set PMID:24360837
- IRA2: null, heterozygous diploid, systematic mutation set PMID:24360837
- SOV1: null, homozygous diploid, systematic mutation set PMID:24360837
- RRG1: null, homozygous diploid, systematic mutation set PMID:24360837
- LCB1: null, heterozygous diploid, systematic mutation set PMID:24360837
- BSD2: null, heterozygous diploid, systematic mutation set PMID:24360837
- MRP7: null, homozygous diploid, systematic mutation set PMID:24360837
- MDJ1: null, heterozygous diploid, systematic mutation set PMID:24360837
- RAD18: null, heterozygous diploid, systematic mutation set PMID:24360837
- YLR296W: null, heterozygous diploid, systematic mutation set PMID:24360837

Parent terms: is a resistance to chemicals: decreased
